Transcription factor: ZNF688 (zinc finger protein 688)
Species: Homo sapiens
Database: ChEA3 tissue library, fibroblast
Content: genes co-expressed with the factor in samples of this tissue

Co-expressed genes (300):
FAM110D, MIR9-1HG, NOVA1, ADRB1, CRB1, CTD-2062F14.2, RP5-928E24.4, MSX1, FOXB1, PPIAL4G, ATP8A2, ADAMTS18, TBR1, EMCN, RIPPLY3, HNF1B, RND1, AICDA, ALG14, AC008686.1, CCDC170, ADPRHL1, AC004386.4, OPRK1, AFMID,
LILRA5, GAN, SLC25A48, KB-1980E6.2, SLITRK2, PSD4, CELF5, RP11-628J14.1, RP11-350G24.2, GCM1, RP1-296G17.3, DOK2, GRIA4, PAX6, IFNL3P1, KLF15, ZNF285, RP11-329N22.2, STAR, LMO3, CICP27, ASGR1, DNAJB5P1, PPIE, AC002429.5,
ABC7-42418200C9.1, OR8B5P, CDKL1, SIX3, NIFKP4, MOBP, RP11-638L3.4, ARK2C, KLRK1, SCLY, ZNF66, SHISA9, ERLIN2, CCNDBP1, SYT12, NTNG2, CD3G, MAS1, AC083899.1, TRMT9B, ETV3, TCEANC, AC092638.2, RPS6P21, SFI1,
RPS3AP46, FUT2, GDF7, POU2F3, UCN3, LGI1, TMEM41A, RHD, OR7E148P, TMPRSS11B, GAD2, KRTAP4-16, SLC16A10, TLCD2, RBBP8P1, PEAK3, PCBD2, RASA4B, GSTO2, NOVA2, AC074141.3, IRF4, TNIP3, C6orf132, MAPKBP1,
FOXI2, HINT3, RP11-350E12.5, BCL10, PPP1R9A, MPZL3, IL1RAPL1, CCL16, EMX2, PPIL6, ITGAX, GPR35, GPLD1, DLX6, DCAKD, TEDDM1, SKIDA1, SLC5A5, FAR2P1, FIS1, POM121L9P, ICA1, NPFFR1, CELF4, ANKRD34A,
ERBB4, ZNF414, DAW1, AC004019.10, NDRG2, RND2, ZNF284, MDGA2, ZNF705D, LMOD2, RP11-503N18.5, RPL6P21, AMER3, AFF2, FKBP9P1, LYPD4, RP5-964H19.2, LMX1A, AGBL2, MAFA, DPP6, BOD1L2, RP11-252A24.2, FCGR3B, SENP2,
PGLYRP2, DMRTB1, SLC26A4, AKR1C8, HDC, MTHFD2P1, AF165138.7, GOLGA2P6, SLC29A4P1, DUTP4, OR4K5, RP11-558F24.2, AC115115.4, HS3ST3B1, EPO, IGKV3OR22-2, AC110754.3, CENPUP2, RP11-51E20.1, CBX1P5, IRGC, CST8, FBXO48, MEP1AP4, CFAP157,
RPL23AP22, AC140725.8, KLF8P1, LCE1B, PAK5, KYNUP3, SLC25A5P9, ABHD17AP6, MYH7B, ICOS, PGAM1P11, SBK3, TECTB, PAX2, RPLP0P2, RP11-959F10.5, RP11-527L4.9, RP11-69H7.2, RTEL1P1, DSTNP1, MPO, SFTPC, TSPAN32, ANO5, RPS6KA6,
SIAE, SERAC1, MS4A2, AC006987.6, PRR9, BLTP3A, SPRR2E, USP27X, VWA5B2, HOOK2, SLC12A5, H2BC26, ELAVL3, DGAT2, PCDHGB6, MEIOC, JAKMIP2, FAM197Y9, SRGAP2B, DOCK8, GPT, CTC-479C5.12, ADAM20P1, ONECUT2, ZNF578,
AC013470.8, USF1, FANCD2, ANKS4B, UBTFL11, MICA, MON1B, SCUBE1, RP1-131F15.2, GFRA3, AP1S3, RP11-333E13.4, HS3ST2, ST8SIA1, SLC15A1, HIF3A, CACNA1E, BPNT1, TMEM107, NOS1AP, SCRG1, CD180, HS3ST4, PXYLP1, GNPTAB,
KCNMB4, ENTPD8, RPL37AP1, NFATC3, EYA1, PCDHB1, RP1, ICA1L, ADCYAP1R1, RPL29P2, PROSER3, ZBTB25, SACK1H, MS4A10, SLC24A4, SAMD12, PROCA1, RP11-5A19.5, DAPK2, STK31, DCP1A, AQR, CACNG3, ELAPOR1, CNR2,
UBE3D, HTATSF1P1, ZSWIM1, C16orf54, RP1-34L19.1, RP11-766F14.2, ZNF320, CHRNA4, CCNC, SYCP3, SLC25A16, SP110, SUZ12P1, FAM76A, CDH4, NUGGC, ZNF333, TTI2, EMP2, CSF2RA, IL10RA, PGBD4, GPR157, NUTM2G, SPMIP5
